# GO0046425 regulation of jak stat cascade

Organism: Mus musculus
Source: miEAA, miRWalk GO mature

microRNAs (2):
- mmu-let-7b-5p
- mmu-miR-26a-5p
